Organism: Homo sapiens
Source: Harmonizome dataset DISEASES Curated Gene-Disease Association Evidence Scores
Set type: disease
Association: gene-disease associations by integrating evidence from manual literature curation
Measurement: association by literature curation

Genes (24):
ABCB6, ALDH1A3, BCOR, BMP4, C1QTNF5, GDF3, GDF6, HCCS, HMGB3, HMX1, MFRP, NAA10, OTX2, PAX6, RARB, RAX, SHH, SIX6, SMOC1, SNX3, SOX2, STRA6, VAX1, VSX2

Gene set: microphthalmia
